Gene set: ESR1 17901129 ChIP-ChIP LIVER Mouse
Species: Mus musculus
Database: Enrichr library ChEA 2022
Study: PMID:17901129
Set type: target genes near binding peaks of a transcription factor in ChIP experiments
Resource: https://maayanlab.cloud/chea3/

Genes (354):
Akap1, Adamts6, Cs, Mat1a, Tec, Cpeb4, Ttpa, Arhgef12, Litaf, Plscr2, Pctp, Cpn1, Fmo2, Acly, Leap2, Plrg1, Rpl15, Xbp1, Afp, Ppara, Nfic, Tnfaip2, Acox1, Emilin1, Abcb11,
Lipc, Kng1, Sema4g, Thap1, Ei24, Mocs1, Tm6sf2, Zhx3, Gata6, Psmc4, Slc39a7, Sema4a, Ctsb, Slc35a5, Ern1, CES3, Eif4ebp3, Cry1, Hgd, Lect2, Stat3, Slc26a8, Slc38a3, Osbpl1a, Icam5,
Gdf15, Serf2, Ptdss2, Pi4k2a, Gpam, Dnase2b, Plk3, Rap1a, Sec14l2, Nat2, Proz, Pemt, Serpind1, Arhgap12, Gsta1, Lgi4, Cxcl12, Irf2bp2, Efna1, Habp2, Rabggtb, Gns, Hyal3, Nudt7, Trim11,
Lgals9, Ahcy, Echs1, Mab21l2, Arrdc4, Etnk2, Gclm, Akt2, Gpr37l1, Gpx7, Ptgds, Nr1i3, Nrip1, Kynu, Cd81, Spry4, Kif1b, Rwdd3, Adra1b, Icam4, Epas1, Mthfd1, Xdh, Pim1, Chd1l,
Sirt3, Aco2, Khk, Nqo2, Pah, Nkiras1, Abcd2, Bcl6, Dpp4, Pck1, Igfbp1, Etfa, Optn, Prdx6, Apof, Ext1, Fgl1, Crp, Slc19a2, Cish, Lcat, Aspa, Map4k4, Kifc3, Lbp,
Mkln1, Ndrg2, Mtus1, Cenpa, Psen2, Prkaa2, Chuk, Agpat1, Mrpl43, Fabp9, Dusp12, Pdha1, Pla2g6, Tm4sf4, P2ry2, Ube2r2, Sh3glb1, Faah, B2m, Cpt1a, Mgst1, Lnx2, Arhgef19, Grhpr, Coxfa4,
Fxyd7, Mme, Fgb, Got2, Birc5, Cyp27a1, Rabep1, Gpt2, Abcg5, Oxa1l, Nudt12, Ptbp1, Slc25a15, Cradd, Spp2, Bsg, Idh1, Dusp16, Lims2, Insig2, Ndufs1, Asgr2, Ngef, Frat1, Per1,
Kmo, Map2k7, Hagh, Asgr1, Treh, Eef1b2, Cxcl1, Capn8, Chd3, Abcb6, Lzts2, Ass1, Sh2d4a, Pelo, Wee1, Gnmt, Smoc1, Crlf3, Slc35d1, Lyn, Sephs2, Slc40a1, Slc16a10, Slc16a6, Fkbp4,
As3mt, Dpagt1, Fads2, Ahcyl1, Saa4, Mknk2, Dhrs7, Gpld1, Bphl, Slpi, Tat, Slc39a8, Dffa, Pdcl3, Fgg, Mocs2, Phf5a, Cox7a2l, Sod1, Slc12a4, Gjb1, Rnpep, Pawr, Rrbp1, Nek8,
Myd88, Snai3, Got1, Cyp17a1, Dsc2, Nr0b2, Pros1, Serpina11, Ddit3, Rchy1, Nr1h4, Fbxo31, Stat2, Cobl, Cpb2, Picalm, Psmb10, Plg, Fbf1, Bmp2k, Hyal1, Acox2, Rxrb, Gngt1, Dhcr24,
Sult1a1, Sec14l4, Slc22a4, Nfil3, Cited2, Pde4c, Pcca, Apoa2, Stub1, Abhd2, Vpreb3, Tmem14c, Tff3, Sox7, Hsd17b2, Dap, Crybb3, Cyp2r1, Gprc5c, Serpina6, Slc29a1, Proc, Ddc, Pdk4, Spo11,
Slc20a2, Ikbkg, Cbs, Serpinc1, Gmfb, Cerk, Gcat, Atf6, Kifc1, Edem1, Acsl5, Ubb, Etfb, Sdc4, Sdsl, Gc, Nags, Pim3, Slc22a6, Sh3bp5, Nfe2l1, Kctd15, Hey2, Ppia, Eef2,
Marveld1, Mybbp1a, Fndc4, Abcg8, Fah, Actb, Slc17a1, Cyp26a1, Galm, Pex14, Polrmt, Ttr, Ppargc1a, Itih2, Nt5e, Dedd, Rb1cc1, Gnpnat1, Rpl3, Ppp1r3b, Crip2, E2f3, Sirt7, Lrg1, Itih1,
Lsm10, Rorc, Lrp1, Umps, Pank1, Pik3ap1, Psmd13, Ifrd2, Mapk14, Nnmt, C9, Acaa2, Cxcl9, Qprt, Rnf5, Aldh2, Crat, Pcmt1, Hal, Echdc3, Sds, Rnmt, Saa1, Saa2, Mlf2,
Bnip1, Pcsk4, C1qtnf6, C3
